# Diabetic neuropathy

Organism: Rattus norvegicus
Source: miEAA, MNDR mature

microRNAs (2):
rno-miR-146a-5p, rno-miR-29b-3p
